Gene list: SLR 23
Species: Homo sapiens
Database: Enrichr library DepMap WG CRISPR Screens Broad CellLines 2019
Set type: genes whose CRISPR knockout reduces the fitness of a cancer cell line
Resource: https://depmap.org/

Genes (347):
DROSHA, NDUFA5, POLR1G, RAB10, ATP5F1A, TM9SF3, TAF13, COX11, FBXW11, TVP23C, AGBL4, HCRTR1, TUBD1, LIMS1, SLC39A9, AKIRIN1, WDR54, PARD6B, TMED7, PDSS2, SPTSSA, RANBP3, RPL22L1, COX10, C12orf56,
GPHRA, MEMO1, HNRNPA2B1, POLQ, NDUFS1, POLG, UFSP2, MRPS2, SLC25A28, RBM23, HNRNPUL2, ITGB3, ALG12, TMEM240, SNRPB2, TEPSIN, UCHL5, CARS2, TMEM97, MRPL44, EAPP, CEP152, MRPL51, NDUFA3, PXN,
PRKCI, SET, LSM10, TREML2, COX4I1, SETD5, CLK2, TRIM37, TAF12, LUC7L2, SUZ12, HNF1B, NXT1, FAAP20, PSAT1, ARMC5, NSD1, COX16, EXOC2, FOXL2, DCPS, HAPLN2, ZFHX4, ANKRD11, REXO2,
NDUFB3, OR6C6, VPS37C, PARD3, NDUFAF4, PIP5K1A, CCS, MRPL22, MIB1, DND1, ZFP36L1, DSCC1, ILK, LCN6, FANCG, PGPEP1, UBE4B, USP17L5, NEMF, SPDYE1, MAEA, TRMT10C, NGLY1, XYLT2, RPP25L,
TIPRL, SLC4A5, FAAP24, TNS3, OXA1L, GET4, MTG1, ZNF593, MON2, RNF41, ACOT12, CSK, MIMS1, CD2BP2, MRPS28, LSM14A, OXSM, MRPL46, PTMA, TULP1, NDUFS8, ATP5PO, UQCC2, GABPB2, NFATC2IP,
CHTF18, STRA13, NDUFA9, PRPF39, NDUFS7, TAF4, DDN, FOXRED1, DIDO1, GPI, LTB4R2, NAGLU, ZNF622, WDR48, SP2, DDI2, TMED10, GEMIN2, DNAJB6, TAF3, DAZAP1, COX18, UTP6, STT3B, RPUSD3,
ALG8, SPICE1, COIL, SMAGP, CEP135, LINC02875, NDUFB5, MAD2L1BP, WWTR1, EIF3J, TMEM82, POU2F1, LIN52, LAMTOR1, TRUB2, OR1E2, EZH2, PPM1D, BRD2, DET1, PRAMEF17, FDX1, CCDC12, MOK, ARPC2,
HIF1AN, USP42, KNTC1, COQ5, DLGAP5, MRPL23, PIAS4, RFFL, GOLGA6L10, CLTB, PCM1, RBSN, NDUFS3, ATP5MG, KDSR, ZNF24, PTCD1, NDUFB7, MDM2, PRDX1, CTBP2, TRAPPC13, RPUSD4, DLG5, MRM2,
COX19, MGAT1, H2BC3, LEO1, RBM34, RPL13A, CDK4, TRIP11, RBM4, TIMMDC1, ITGAV, KCTD10, GLRX3, COG6, RFC1, KCNT1, COP1, CIRSR, MRPS15, MRPL1, CAMLG, H1-4, BOD1L1, H2BC15, RNASEH2A,
EGLN2, PCDHA4, AHCYL1, STAMBP, SPTLC2, TRAPPC2L, C17orf58, UBE2C, USP1, YWHAZ, YTHDF2, INTS12, RNF25, SCYL1, BRAP, OGFR, NSUN4, RELA, SYVN1, COA6, COG7, CENPP, NUBPL, POLE3, KAT7,
GNB2, PABIR1, TMCO6, GPATCH1, ZFAND5, STK11, OSBP, NDUFA10, POLE4, H2AC18, IPO5, ELOF1, VCPIP1, C19orf25, FANCF, OGA, TRNAU1AP, DMAC1, MEAF6, MRM3, GPR137, OST4, UQCC1, ADNP, ARF1,
OR51I2, PDCL, CEP295, VEZF1, NDUFB9, KHDRBS1, NSMCE4A, ARHGEF7, PTPN1, UBIAD1, RAB1B, EED, SAP130, SLIRP, TDP2, DPPA5, CCND3, RAC3, DARS2, ZNF511, PTPRU, GABPB1, SLC39A10, INO80B, C3orf38,
CWC25, NCOA4, PAK2, WRAP73, TOMM70, BRAT1, SEC23IP, WDR89, SSB, MRPS30, CCDC137, PCDHA13, NDUFC2, NGDN, COA5, STK40, TRIM49C, CENPF, WDR83, UBE2O, CARD10, ATXN7L3, FDX2, FANCA, RAB4A,
PEF1, POC1A, PDE12, ACD, XRCC1, MBTD1, EDEM3, NDUFV2, CDH2, MARK2, ZBTB7A, TP53BP2, KMT2D, SNAP29, INS, LCMT1, NSRP1, SURF4, WDTC1, GTF3C3, FANCM, DHX35
